Compounds and their targets, Probes & Drugs
Organism: Homo sapiens
Each line gives the genes, then the name.

MAPT (biochemical pActivity 4.9); NPSR1 (biochemical pActivity 5.0) -> WAY-330932
MAPT (biochemical pActivity 4.9); POLB (biochemical pActivity 6.9) -> PD228544
MAPT (biochemical pActivity 4.9); RAB9A (biochemical pActivity 5.25) -> NSC15364
MAPT (biochemical pActivity 4.9); RORC (biochemical pActivity 4.45) -> WAY-303388
MAPT (biochemical pActivity 4.9); TGR (biochemical pActivity 4.3) -> PD229455
MAPT (biochemical pActivity 4.9); TGR (biochemical pActivity 4.35) -> PD231047
MAPT (biochemical pActivity 4.9); TGR (biochemical pActivity 4.6); LMNA (biochemical pActivity 4.45) -> PD229869
MAPT (biochemical pActivity 4.9); THRB (biochemical pActivity 6.75) -> PD231551
MAPT (biochemical pActivity 4.9); THRB (biochemical pActivity 8.0) -> PD232488
MAPT (biochemical pActivity 4.9); TP53 (biochemical pActivity 4.58); LMNA (biochemical pActivity 4.65) -> PD148289
MAPT (biochemical pActivity 4.9); TP53 (biochemical pActivity 4.7); LMNA (biochemical pActivity 5.0) -> PD225964
MAPT (biochemical pActivity 4.9); TP53 (biochemical pActivity 5.95) -> PD232929
MAPT (biochemical pActivity 4.9); TP53 (biochemical pActivity 6.55) -> PD233059
MAPT (biochemical pActivity 4.92) -> PD148283
MAPT (biochemical pActivity 4.92); POLB (biochemical pActivity 4.05) -> PD233758
MAPT (biochemical pActivity 4.92); TP53 (biochemical pActivity 4.8) -> PD228583
MAPT (biochemical pActivity 4.93) -> PD148281
MAPT (biochemical pActivity 4.93) -> PD226722
MAPT (biochemical pActivity 4.93) -> PD232745
MAPT (biochemical pActivity 4.93); IMPA1 (biochemical pActivity 7.25); GAA (biochemical pActivity 5.25) -> PD231703
MAPT (biochemical pActivity 4.95) -> WAY-116048
MAPT (biochemical pActivity 4.95) -> PD226529
MAPT (biochemical pActivity 4.95) -> PD227313
MAPT (biochemical pActivity 4.95) -> PD229283
MAPT (biochemical pActivity 4.95) -> PD231898
MAPT (biochemical pActivity 4.95); ALDH1A1 (biochemical pActivity 4.45); POLB (biochemical pActivity 5.4) -> PD226123
MAPT (biochemical pActivity 4.95); AMPC (biochemical pActivity 4.05); TP53 (biochemical pActivity 4.5) -> PD232049
MAPT (biochemical pActivity 4.95); DNAB (biochemical pActivity 4.43); RECA (biochemical pActivity 5.33) -> PD228666
MAPT (biochemical pActivity 4.95); FTL (biochemical pActivity 4.45); CACNA1C (cellular pActivity 7.85) -> S 202 791
MAPT (biochemical pActivity 4.95); HTT (biochemical pActivity 4.8) -> PD095799
MAPT (biochemical pActivity 4.95); LMNA (biochemical pActivity 7.7); TP53 (biochemical pActivity 4.95) -> PD227024
MAPT (biochemical pActivity 4.95); MCL1 (biochemical pActivity 5.43); FTL (biochemical pActivity 4.6) -> PD228502
MAPT (biochemical pActivity 4.95); POLB (biochemical pActivity 6.5) -> PD232451
MAPT (biochemical pActivity 4.95); POLB (biochemical pActivity 6.85) -> PD233700
MAPT (biochemical pActivity 4.95); RXFP1 (biochemical pActivity 4.4); SLC14A1 (inhibitor; biochemical pActivity 7.96; cellular pActivity 7.96) -> compound 1a [PMID: 23597791]
MAPT (biochemical pActivity 4.95); RXFP1 (biochemical pActivity 4.9) -> PD230344
MAPT (biochemical pActivity 4.95); TGR (biochemical pActivity 5.5) -> PD225941
MAPT (biochemical pActivity 4.95); THRB (biochemical pActivity 4.7); TP53 (biochemical pActivity 5.0) -> PD233106
MAPT (biochemical pActivity 4.95); THRB (biochemical pActivity 7.2) -> PD226697
MAPT (biochemical pActivity 4.95); TP53 (biochemical pActivity 4.6) -> MMV000498
